Organism: Xenopus laevis
Source: Gene Ontology annotations
Aspect: biological process
Evidence codes: IEA electronic annotation

Genes annotated directly (2):
- pxdn.L (peroxidasin L homeolog): acts upstream of or within, IEA
- pxdn.S (peroxidasin S homeolog): acts upstream of or within, IEA

GO term: basement membrane assembly
The aggregation, arrangement and bonding together of a set of components to form a basement membrane, a part of the extracellular region that consists of a thin layer of dense material found in various animal tissues interposed between the cells and the adjacent connective tissue.
Identifier: GO:0070831
Parent terms: is a basement membrane organization; is a extracellular matrix assembly
